Disease: nose disease
Species: Danio rerio
Database: Alliance of Genome Resources disease annotations
Description: Disorders of the nose, general or unspecified.
Identifier: DOID:2825
Synonyms: disorder of the nose; nasal disease; Nasal Diseases; Nasal Disorder; nasal disorders; nose diseases
Parent terms: is a Otorhinolaryngologic Diseases; is a upper respiratory tract disease
Child terms with annotated genes: rhinoscleroma (9); paranasal sinus disease (51); nasal cavity disease (208); Nasal Polyps (5); Nose Neoplasms (20)
Evidence codes: IEA electronic annotation

Associated genes (112):
- pon1 (paraoxonase 1): marker via orthology, IEA based on PON1 (Hsa)
- ppp1r9ba (protein phosphatase 1, regulatory subunit 9Ba): marker via orthology, IEA based on PPP1R9B (Hsa)
- mhc2dga (major histocompatibility complex class II DGA gene): implicated via orthology, IEA based on HLA-DQA1 (Hsa)
- ccr2 (C-C motif chemokine receptor 2): marker via orthology, IEA based on CCR2 (Hsa)
- ccl20l (C-C motif chemokine ligand 20-like): marker via orthology, IEA based on CCL20 (Hsa)
- stat3 (signal transducer and activator of transcription 3 (acute-phase response factor)): implicated via orthology, IEA based on STAT3 (Hsa)
- fgf2 (fibroblast growth factor 2): marker via orthology, IEA based on FGF2 (Hsa)
- vegfaa (vascular endothelial growth factor Aa): marker via orthology, IEA based on VEGFA (Hsa)
- bdnf (brain derived neurotrophic factor): marker via orthology, IEA based on BDNF (Hsa)
- hbl2 (hexose-binding lectin 2): marker via orthology, IEA based on MBL2 (Hsa)
- gstm.2 (glutathione S-transferase mu tandem duplicate 2): implicated via orthology, IEA based on GSTM1 (Hsa)
- ccl20a.3 (C-C motif chemokine ligand 20a, duplicate 3): marker via orthology, IEA based on CCL20 (Hsa)
- mhc1zfa (major histocompatibility complex class I ZFA): implicated via orthology, IEA based on HLA-B (Hsa)
- fas (Fas cell surface death receptor): marker via orthology, IEA based on FAS (Hsa)
- il21 (interleukin 21): marker via orthology, IEA based on IL21 (Hsa)
- mhc2d8.45b1 (major histocompatibility complex class II d8.45b1): implicated via orthology, IEA based on HLA-DQB1 (Hsa), HLA-DRB1 (Hsa); IEA based on HLA-DQB1 (Hsa)
- ifng1r (interferon gamma related): marker via orthology, IEA based on IFNG (Hsa)
- vegfab (vascular endothelial growth factor Ab): marker via orthology, IEA based on VEGFA (Hsa)
- mhc2dab (major histocompatibility complex class II DAB gene): implicated via orthology, IEA based on HLA-DQB1 (Hsa), HLA-DRB1 (Hsa); IEA based on HLA-DQB1 (Hsa)
- il16 (interleukin 16): marker via orthology, IEA based on IL16 (Hsa)
- sod2 (superoxide dismutase 2, mitochondrial): marker via orthology, IEA based on SOD2 (Hsa)
- il10 (interleukin 10): marker via orthology, IEA based on IL10 (Hsa)
- fgf1a (fibroblast growth factor 1a): marker via orthology, IEA based on FGF1 (Hsa)
- tncb (tenascin Cb): marker via orthology, IEA based on TNC (Hsa)
- cysltr1 (cysteinyl leukotriene receptor 1): implicated via orthology, IEA based on CYSLTR1 (Hsa)
- adrb2a (adrenoceptor beta 2, surface a): implicated via orthology, IEA based on ADRB2 (Hsa)
- ccl38.6 (chemokine (C-C motif) ligand 38, duplicate 6): marker via orthology, IEA based on CCL11 (Hsa), CCL2 (Hsa)
- il13 (interleukin 13): marker via orthology, IEA based on IL13 (Hsa)
- chia.3 (chitinase, acidic.3): marker via orthology, IEA based on CHIA (Hsa), CHIT1 (Hsa)
- lepr (leptin receptor): marker via orthology, IEA based on LEPR (Hsa)
- gstm.1 (glutathione S-transferase mu, tandem duplicate 1): implicated via orthology, IEA based on GSTM1 (Hsa)
- jun (Jun proto-oncogene, AP-1 transcription factor subunit): marker via orthology, IEA based on JUN (Hsa)
- tlr7 (toll-like receptor 7): marker via orthology, IEA based on TLR7 (Hsa)
- chia.2 (chitinase, acidic.2): marker via orthology, IEA based on CHIA (Hsa), CHIT1 (Hsa)
- met (MET proto-oncogene, receptor tyrosine kinase): marker via orthology, IEA based on MET (Hsa)
- hgfb (hepatocyte growth factor b): marker via orthology, IEA based on HGF (Hsa)
- alox5b.3 (arachidonate 5-lipoxygenase b, tandem duplicate 3): marker via orthology, IEA based on ALOX5 (Hsa)
- anxa1b (annexin A1b): marker via orthology, IEA based on ANXA1 (Hsa)
- ccl38.1 (chemokine (C-C motif) ligand 38, duplicate 1): marker via orthology, IEA based on CCL2 (Hsa)
- ppp1r9bb (protein phosphatase 1, regulatory subunit 9Bb): marker via orthology, IEA based on PPP1R9B (Hsa)
- crlf2 (cytokine receptor like factor 2): marker via orthology, IEA based on CRLF2 (Hsa)
- muc5d (mucin 5d): marker via orthology, IEA based on MUC5AC (Hsa)
- fgf1b (fibroblast growth factor 1b): marker via orthology, IEA based on FGF1 (Hsa)
- mhc2dcb (major histocompatibility complex class II DCB gene): implicated via orthology, IEA based on HLA-DQB1 (Hsa), HLA-DRB1 (Hsa); IEA based on HLA-DQB1 (Hsa)
- cxcl8b.3 (C-X-C motif chemokine ligand 8b, tandem duplicate 3): marker via orthology, IEA based on CXCL1 (Hsa)
- ptgs1 (prostaglandin-endoperoxide synthase 1): marker via orthology, IEA based on PTGS1 (Hsa)
- anxa1a (annexin A1a): marker via orthology, IEA based on ANXA1 (Hsa)
- tnfrsf1b (tumor necrosis factor receptor superfamily, member 1B): marker via orthology, IEA based on TNFRSF1B (Hsa)
- ifng1 (interferon gamma 1): marker via orthology, IEA based on IFNG (Hsa)
- cat (catalase): marker via orthology, IEA based on CAT (Hsa)
- il17a/f3 (interleukin 17a/f3): marker via orthology, IEA based on IL17A (Hsa), IL17F (Hsa)
- hbl1 (hexose-binding lectin 1): marker via orthology, IEA based on MBL2 (Hsa)
- mhc1uba (major histocompatibility complex class I UBA): implicated via orthology, IEA based on HLA-B (Hsa)
- tnfa (tumor necrosis factor a (TNF superfamily, member 2)): implicated via orthology, IEA based on TNF (Hsa)
- mmp2 (matrix metallopeptidase 2): marker via orthology, IEA based on MMP2 (Hsa)
- ccl20a.4 (C-C motif chemokine ligand 20a, duplicate 4): marker via orthology, IEA based on CCL20 (Hsa)
- tlr2 (toll-like receptor 2): marker via orthology, IEA based on TLR2 (Hsa)
- ccr6b (C-C motif chemokine receptor 6b): marker via orthology, IEA based on CCR6 (Hsa)
- tlr4ba (toll-like receptor 4b, duplicate a): marker via orthology, IEA based on TLR4 (Hsa)
- tnfrsf1a (tumor necrosis factor receptor superfamily, member 1a): marker via orthology, IEA based on TNFRSF1A (Hsa)
- pde4d (phosphodiesterase 4D, cAMP-specific): implicated via orthology, IEA based on PDE4D (Hsa)
- sod3b (superoxide dismutase 3, extracellular b): marker via orthology, IEA based on SOD3 (Hsa)
- zgc:123107 (zgc:123107): implicated via orthology, IEA based on HLA-DQA1 (Hsa)
- si:busm1-194e12.8 (si:busm1-194e12.8): implicated via orthology, IEA based on HLA-DQA1 (Hsa)
- mmp9 (matrix metallopeptidase 9): marker via orthology, IEA based on MMP9 (Hsa) | implicated via orthology, IEA based on MMP9 (Hsa)
- mhc1zba (major histocompatibility complex class I ZBA): implicated via orthology, IEA based on HLA-B (Hsa)
- alox12 (arachidonate 12-lipoxygenase): marker via orthology, IEA based on ALOX12 (Hsa), ALOX15 (Hsa)
- sod3a (superoxide dismutase 3, extracellular a): marker via orthology, IEA based on SOD3 (Hsa)
- chia.1 (chitinase, acidic.1): marker via orthology, IEA based on CHIT1 (Hsa)
- abcb4 (ATP binding cassette subfamily B member 4): marker via orthology, IEA based on ABCB1 (Hsa)
- tnca (tenascin Ca): marker via orthology, IEA based on TNC (Hsa)
- anxa1d (annexin A1d): marker via orthology, IEA based on ANXA1 (Hsa)
- egr1 (early growth response 1): marker via orthology, IEA based on EGR1 (Hsa)
- ccl20b (C-C motif chemokine ligand 20b): marker via orthology, IEA based on CCL20 (Hsa)
- mhc1uma (major histocompatibility complex class I UMA): implicated via orthology, IEA based on HLA-B (Hsa)
- hbl4 (hexose-binding lectin 4): marker via orthology, IEA based on MBL2 (Hsa)
- chia.4 (chitinase, acidic.4): marker via orthology, IEA based on CHIA (Hsa), CHIT1 (Hsa)
- adrb2b (adrenoceptor beta 2, surface b): implicated via orthology, IEA based on ADRB2 (Hsa)
- alox5a (arachidonate 5-lipoxygenase a): marker via orthology, IEA based on ALOX5 (Hsa)
- mhc2dgb (major histocompatibility complex class II DGB gene): implicated via orthology, IEA based on HLA-DQB1 (Hsa), HLA-DRB1 (Hsa); IEA based on HLA-DQB1 (Hsa)
- mhc1zda (major histocompatibility complex class I ZDA): implicated via orthology, IEA based on HLA-B (Hsa)
- mhc2daa (major histocompatibility complex class II DAA gene): implicated via orthology, IEA based on HLA-DQA1 (Hsa)
- ccr11.1 (chemokine (C-C motif) receptor 11.1): marker via orthology, IEA based on CCR2 (Hsa)
- alox5b.1 (arachidonate 5-lipoxygenase b, tandem duplicate 1): marker via orthology, IEA based on ALOX5 (Hsa)
- ptgs2b (prostaglandin-endoperoxide synthase 2b): marker via orthology, IEA based on PTGS2 (Hsa)
- gstt1a (glutathione S-transferase theta 1a): implicated via orthology, IEA based on GSTT1 (Hsa)
- tgfb1a (transforming growth factor, beta 1a): marker via orthology, IEA based on TGFB1 (Hsa)
- alox5b.2 (arachidonate 5-lipoxygenase b, tandem duplicate 2): marker via orthology, IEA based on ALOX5 (Hsa)
- tnfb (tumor necrosis factor b (TNF superfamily, member 2)): implicated via orthology, IEA based on TNF (Hsa)
- mhc1zja (major histocompatibility complex class I ZJA): implicated via orthology, IEA based on HLA-B (Hsa)
- rnasel2 (ribonuclease like 2): marker via orthology, IEA based on ANG (Hsa)
- icam3 (intercellular adhesion molecule 3): marker via orthology, IEA based on ICAM1 (Hsa)
- sod1 (superoxide dismutase 1, soluble): marker via orthology, IEA based on SOD1 (Hsa)
- hgfa (hepatocyte growth factor a): marker via orthology, IEA based on HGF (Hsa)
- mhc1zea (major histocompatibility complex class I ZEA): implicated via orthology, IEA based on HLA-B (Hsa)
- ptgs2a (prostaglandin-endoperoxide synthase 2a): marker via orthology, IEA based on PTGS2 (Hsa)
- il17a/f1 (interleukin 17a/f1): marker via orthology, IEA based on IL17A (Hsa), IL17F (Hsa)
- igf1 (insulin like growth factor 1): marker via orthology, IEA based on IGF1 (Hsa)
- mbl2 (mannose binding lectin 2): marker via orthology, IEA based on MBL2 (Hsa)
- il22 (interleukin 22): marker via orthology, IEA based on IL22 (Hsa)
- kdr (kinase insert domain receptor (a type III receptor tyrosine kinase)): marker via orthology, IEA based on KDR (Hsa)
- nos2b (nitric oxide synthase 2b, inducible): marker via orthology, IEA based on NOS2 (Hsa)
- gstt1b (glutathione S-transferase theta 1b): implicated via orthology, IEA based on GSTT1 (Hsa)
- chia.5 (chitinase, acidic.5): marker via orthology, IEA based on CHIA (Hsa), CHIT1 (Hsa)
- tgfb1b (transforming growth factor, beta 1b): marker via orthology, IEA based on TGFB1 (Hsa)
- nos2a (nitric oxide synthase 2a, inducible): marker via orthology, IEA based on NOS2 (Hsa)
- mhc1zca (major histocompatibility complex class I ZCA): implicated via orthology, IEA based on HLA-B (Hsa)
- anxa1c (annexin A1c): marker via orthology, IEA based on ANXA1 (Hsa)
- zmp:0000001082 (zmp:0000001082): marker via orthology, IEA based on ITGAL (Hsa)
- ccr6a (C-C motif chemokine receptor 6a): marker via orthology, IEA based on CCR6 (Hsa)
- mhc2dbb (major histocompatibility complex class II DBB gene): implicated via orthology, IEA based on HLA-DQB1 (Hsa), HLA-DRB1 (Hsa); IEA based on HLA-DQB1 (Hsa)
- rnasel3 (ribonuclease like 3): marker via orthology, IEA based on ANG (Hsa)

Further genes annotated to more specific terms (141):
ace adam19a adipoqa adipoqb alox5ap anxa2a anxa2b apoa4a apoa4b.1 apoa4b.2 apoa4b.3 bcl2a bdkrb1 bdkrb2 bfb c3a.1 c3a.2 c3a.3 c3a.4 c3a.6 c3b.1 c3b.2 c4b c5ar1 caspa
ccl35.1 ccl35.2 ccl39.6 cd28 cd40 cd40lg cd86 cd8a cdc42 cdkn1a cfb cfbl cftr clec16a clu crhr1 crhr2 cxcr2 cyp27b1 cyp2y3 cysltr2a cysltr2b dnah5 edn1 emsy
ercc1 f2 f2rl1.1 f2rl1.2 fga glcci1a gpx3 gsto1 gsto2 gstp1.1 gstp1.2 gzm3.2 hbba2 hdc hmox1a hmox1b hnmt ifngr1l ifnlr1 ighd il12rb1 il13ra2 il1b il1fma il1rl1
il23r il4 il4r.1 il6 irak4 lepa lepb lpp lta ltc4s mfn1a mfn1b mif ms4a17a.11 ngfa ngfb ngfra ngfrb nod1 nod2 nr3c1 ntrk1 opa1 pcdh1a pcdh1b
pdgfba pdgfbb plaua plaub pparg prdm1a prdm1b prdm1c prkg1a prkra ptger2a ptger2b roraa rorab serpine1 si:cabz01093077.1 si:ch211-241b2.5 si:dkey-63b1.1 si:zfos-411a11.2 smarcb1a smarcb1b smchd1 sox2 tacr1a tacr1b
tap1 tbx21 tbxa2r tlr1 tlr3 tlr5a tlr5b tlr8a tlr8b tlr9 tns1a tns1b tp53 txnl4a wdr36 xpc
